Organism: Mus musculus
Source: Gene Ontology annotations
Aspect: biological process
Evidence codes: IDA direct assay; IEA electronic annotation; ISO sequence orthology

Genes annotated directly (3):
- Abce1 (ATP-binding cassette, sub-family E member 1): acts upstream of or within, ISO
- Ascc3 (activating signal cointegrator 1 complex subunit 3): acts upstream of or within, ISO
- Nemf (nuclear export mediator factor): involved in, IDA PMID:33909987; IEA; ISO

GO term: CAT tailing
The C-terminal elongation of 60S-anchored stalled nascent polypeptide chains with untemplated alanine and threonine tails (CAT tails). CAT tails participate in the recognition of stalled nascent chains by the ribosome quality control system.
Identifier: GO:0140708
Parent terms: is a cytoplasmic translational elongation; part of rescue of stalled cytosolic ribosome; part of ribosome-associated ubiquitin-dependent protein catabolic process
